# Pallister-Hall syndrome

Organism: Homo sapiens
Source: Orphanet rare diseases and associated genes

Pallister-Hall syndrome (PHS), a pleiotropic autosomal dominant malformative disorder, is characterized by hypothalamic hamartoma, pituitary dysfunction, bifid epiglottis, polydactyly, and, more rarely, renal abnormalities and genitourinary malformations.

Associated genes (1):
- GLI3 (GLI family zinc finger 3): disease-causing germline mutation(s), PMID:20301638

Identifier: ORPHA:672
Parent terms: is a Syndromic anorectal malformation; is a Syndrome with limb duplication, polydactyly, syndactyly, and/or hyperphalangy; is a Multiple congenital anomalies/dysmorphic syndrome-intellectual disability; is a Syndromic renal or urinary tract malformation; is a Genetic multiple congenital anomalies/dysmorphic syndrome-intellectual disability; is a Disease associated with non-acquired combined pituitary hormone deficiency; is a Renal ciliopathy
